Transcription factor: L3MBTL4 (L3MBTL histone methyl-lysine binding protein 4)
Organism: Homo sapiens
Source: TFLink, small- and large-scale evidence

Targets (3085):
MMS22L, SMARCC2, TTC3, CFAP57, NR1D1, DBF4B, SENP1, E2F4, HMGXB3, PAIP1, APOC3, BRF2, ATP5MC2, TAF11, TM2D2, HTD2, RTCB, TMEM41A, CNOT8, SPECC1L, SAV1, MEIS1, MAN1A1, TOP3B, SENP6,
RNF7, DYNC2I2, SP5, NOL3, TRIM41, HSPA1A, UBE2J2, TPGS2, BTF3L4, ASS1, IMMP1L, MET, ZSCAN25, MOCOS, NHERF1, MTA2, MRPL15, NFAT5, XBP1, FLCN, ARID3A, IFT46, YJU2B, SLC9A1, PKLR,
UQCC5, ISG20, CEP104, TMEM248, ZNF333, RLF, CENATAC, GSTO2, ZMYND8, DUS2, FYN, TMEM134, SNAPC3, CTH, B3GAT3, H3C1, SAT2, PPP2R5B, TYMP, LOX, CHKA, F2, NEXN, ESF1, NUDT6,
H2AX, CXADR, ROCK1, RNASEK-C17orf49, OSBPL6, ACTN3, MRPL40, PTPN12, ZNF408, TF, METTL16, H2AC7, ARMC2, AAGAB, SRSF3, ADH4, SRM, PRKN, HSD17B11, MPHOSPH9, MAGOHB, ALB, ZNF30, HELZ, B4GALT2,
ADAM15, NCAPD2, PCBP2, CLPP, DHRS4, ING4, EZH2, UBB, TRDMT1, TXNIP, PPP1R3D, GLDC, RPL38, NHERF2, STIM1, DNTTIP2, PSMC2, FASTKD1, VPS13D, COX18, AFG2A, RGN, FBXO22, TEFM, UFSP2,
NEK1, IQCH, EHD1, TCP1, TK1, ISY1, MCAT, MAP1LC3B, FBXL12, DBNL, RTEL1, DCXR, CBY1, MATR3, REXO1, WAC, ZNF845, WDR36, MRPS14, FEM1B, EXOSC6, LTO1, ZNF12, LDLRAD4, RIPK1,
FPGS, VEZT, EXD1, MED4, UBA7, C5orf34, FKBP10, ZNF581, ZFP1, MRPL4, DSP, PTPN11, TARDBP, MRPS23, SHANK2, FOSL2, NAA50, RNF14, CSTPP1, CMTM3, DNAJB4, DOP1B, CYP27A1, GPRC5C, MAP3K7,
LIN28B, ANKRD54, ARID4B, VIRMA, H2AZ2, KCNJ10, C4BPB, MCEE, ATP5F1A, DYNC1LI1, HLA-A, TRMT61B, FOXO3, ZNF837, MARS1, PTPRK, TEDC1, MRO, CCN2, MICAL3, SLC7A11, KDM2A, SLC4A1AP, NOL10, PSIP1,
TUBB4B, SPON2, FIG4, TMED10, PTK6, NOP16, PNKD, INHBA, HDGF, KLHL27, PIM1, CTSV, PPA2, ZNF875, CCDC61, OSGEP, BET1L, MPND, MRPS34, CFAP36, RPL35A, ALG10B, KRTAP3-1, PCF11, PPP1R37,
FGFR2, LYRM7, POLL, ERI2, IFT140, RWDD4, SLC25A4, AUNIP, PDIA3, TXNDC12, MGAT5, FNDC3A, NAXE, PPP4R3B, SERPINA1, TMEM245, ADGRF3, COPS4, RELB, EMC1, SCARA5, RPUSD4, DAAM1, NUFIP2, TIMM17A,
SARM1, ZC3H7B, KPNA3, PLPP3, LRRC46, ZMAT5, LMF1, SLC5A9, COX16, NR5A1, TMEM39A, DMAP1, TMEM209, TMED6, SUPV3L1, DENR, GLRX2, AGXT, STK35, LAMA5, PNPLA7, CNOT7, GTPBP8, PPIP5K2, RPL34,
HBP1, NAGLU, API5, RPS4Y1, H2BC13, DPP9, MTMR4, SSBP1, RPL18, BAG3, PGAP3, P4HA1, SYS1-DBNDD2, PLIN5, PRDX1, MSH5, ENOSF1, INO80B, SUV39H2, IKZF5, TMEM50B, PPM1L, AP3S2, KCNQ2, RNF26,
CCT8, ITK, KCTD5, MAD2L1BP, IARS1, WBP1L, FGA, YJU2, PLAG1, TMA16, PLAAT5, SACM1L, SEC11A, TMEM101, TCHP, THADA, BAP18, CAPNS1, RPL29, DDX1, DGKQ, MBOAT7, RBM5, DRC9, C14orf93,
TAOK3, MNAT1, ZSCAN22, H1-10, HSPA1B, NFKBIZ, WDR31, ARF5, METTL18, TMEM68, CMPK1, TSTD3P, MRPS33, SAP30L, N4BP1, ILF3, SLC2A1, ELMOD3, RNF19A, PLSCR3, ATP5MF, ACTMAP, HNRNPH1, DDX17, CSRP1,
CPSF3, MYG1, CEBPG, FCGRT, MICU2, METTL26, HEBP2, ZFP14, IZUMO4, TEX2, PDGFRB, HSD17B4, SLC30A9, RPS10, CCND1, BTD, KDM3B, KIAA1328, DSTYK, IGLV1-44, C17orf75, KANK1, SYNRG, TMEM167B, SLC39A6,
POFUT1, KRT19, PLCG2, PSMG4, CALM3, U2AF2, DTNBP1, CTR9, KLF16, ACP2, RNF25, POP4, SIX5, DRG2, TSTD2, RIF1, LZTS2, ZBTB6, ZKSCAN3, RABEPK, RFC2, ATP7B, ALDH1B1, CPSF1, EIF2B4,
HMGCL, DCP1B, SCNN1A, SOCS5, SUB1, ANAPC2, CRY1, KLHL28, EXD3, UAP1L1, CNTNAP2, TMF1, PECR, NPAS2, NOSIP, PRRT1B, ZNF775, HDAC4, BOLA1, BRSK1, STX18, PDGFB, ZNF274, SELENOI, SARS2,
SRSF7, FAAP20, ATG2A, BLM, SSR3, SLC35A2, CCDC3, CLEC16A, NFE2L2, HNRNPDL, PPP6R3, PSMA6, PGBD4, C16orf46, DECR2, POLR2H, NDUFS3, STAT2, CENPE, SMDT1, SCAMP1, SMPD3, PARS2, CDK8, DTD1,
NBN, MUL1, TMT1B, CTSA, PKN2, GPALPP1, PTMA, TOX3, NGEF, MRPL58, JADE1, TMEM255A, GAMT, PLK1, RPL37, FER, KIAA0513, YTHDF3, MANF, NDUFB3, TAF1A, IRS1, PIP4K2B, C6orf47, RGS9,
KLHL11, CHD2, RASSF4, H1-4, RPL17, KDM1A, CHRD, HACL1, ADAMTS6, C14orf119, JRK, FADS1, MED16, ERBB2, DOT1L, ELF3, KIAA0825, NUDT9, PRMT5, AMBP, USP3, DNER, MTFP1, SUDS3, EFCAB7,
AP1B1, UBE2D3, CDCA2, STXBP3, LEO1, FLVCR2, FMC1, HMCES, DEAF1, ZNF440, LRRC41, UBC, COMMD4, PTCH1, PPP1R10, SUPT5H, TIMM44, VEZF1, OPTN, ORMDL3, H2BC3, RUNX1, ZBTB26, HEXIM1, LIFR,
PTPRH, SLC44A4, ST3GAL2, ZNF587B, RBBP5, CHCHD7, TIMM17B, ZNF878, CX3CL1, TTC5, LRMDA, DIXDC1, CCDC107, RBM39, CLDN1, C20orf96, VCPKMT, C1GALT1, PALM2AKAP2, SAP18, HIC1, ATP6V1A, SERPINA11, C1QBP, TRIM35,
MOCS3, CDKN2AIP, ZNF747, CLDND1, SNAI1, NUDCD2, KLHL21, PLA2G12A, POLR3D, ABHD13, DERL1, ID2, GINS4, DST, ATP5MC3, SPNS1, SYS1, MUS81, LRRC8C, TMEM105, SERHL2, GABPB1, KRTDAP, ZDHHC17, NUCLEOLIN,
OPA1, RPS24, C1orf105, UBA6, FAM227B, FGFR4, C11orf65, TNS3, SLC39A9, SKAP2, LYPLA2, IRAK4, GATC, TRIM69, ZNF524, ERCC3, MCL1, MYO1B, SLC6A12, KANSL3, SPC24, RPS10-NUDT3, LDHA, ALDH18A1, METTL9,
CYP7A1, MARCHF9, UGT2B10, DENND6A, MTG2, GGA2, TAF8, SALL1, TLE3, TMEM177, MAPKAPK5, HNRNPL, CCAR2, SLC51B, SHISA5, MAT2A, CRYGC, TIA1, KLLN, H2AC6, CRIPTO, EDC3, NAALAD2, NR1H2, OTUD7B,
TRIM2, DAG1, GOT2, PITHD1, MEPCE, TRIM52, PIGC, CPLX2, IFITM3, NDEL1, AJUBA, DPCD, UMPS, STX16, STAG1, SF3B6, AOPEP, SCN2A, RPL13, HEATR1, TPD52L1, FIGN, HJV, TRAF7, ITSN2,
WDR74, ARHGEF10L, CCNDBP1, CNOT11, ELP1, TRIP4, CAND1, BANP, FOXA2, OAZ3, EIF3J, RPL17-C18orf32, WAS, INPP5E, GCLM, TLNRD1, MLH3, TRAPPC12, FLOT1, MIF, AEN, SGK1, PAFAH2, CEP85, NME1,
CTPS2, ZSCAN29, STX1B, SOX5, SLC35B1, MAU2, MFAP3L, FOXJ1, ETV4, MYBL1, SAR1B, OCLN, EHHADH, ZNF432, RARS1, LIMCH1, SLC23A2, GNAI3, GTSE1, CCDC7, TOR2A, PDIA5, PRR29, CABLES1, CTNNB1,
LSM8, ESS2, ZBTB4, PRODH2, MTERF4, TMPRSS3, HSPH1, SLC17A1, SERPINA4, FAM3B, PARG, MTFMT, CPSF6, MYC, UBE4A, GRIN2C, GGPS1, ZER1, WDR1, ZNF707, ACSL5, PIK3R1, SCNN1D, RNF20, APLP2,
CAMKMT, GNPDA2, TMEM123, SLC26A2, ACOX3, MED1, MAPKAPK3, ABCB6, PCDH9, RETREG3, TRIM4, IER5, STC2, CDC42EP4, DHRS1, ANKS4B, POM121C, EIF3I, DUSP6, DCTPP1, METTL25, GSTCD, PPP1CC, LRIG1, ZNF839,
HOMER2, PDK4, GNPDA1, ALKBH8, RPS23, NDUFAF4, SLC38A2, PRIM2, USP45, CYB5D2, MRPS26, ARL6IP6, WSB2, UFL1, SLC39A3, RABEP2, PRRT2, PEBP1, ZNF761, HSPA5, SLC13A5, EIF3E, ATP6V1G2-DDX39B, ZFYVE1, FAM111A,
PTK2B, ARHGAP1, TPRA1, ACOX2, RMND5B, JAG1, RAP2A, BCAT2, ZBED8, DNTTIP1, ETV5, VPS72, ACADSB, ZNF780A, GEMIN6, DIAPH3, BCAM, SERPINE1, MOGAT3, EIF2AK1, PPP2R5D, NHSL1, SCLY, ECSIT, MAP3K10,
THUMPD1, UBR4, ZNF607, MAP3K6, UBA2, CBLN3, HAUS5, TSEN15, USP53, HP, ATG4B, IRF2BP2, HSPA8, AK9, SLC51A, ABLIM1, DOHH, MRPS22, NUP54, KRTCAP2, AGFG2, GOLGA1, EDF1, CYB5R5, MRFAP1,
SERPINC1, SSNA1, ANAPC5, PEG3, LMAN1, CYB561A3, PTMS, CBR4, ZNF844, CDK4, TJP3, RWDD2B, CANX, TMEM51, DHX16, LSM2, DDIT3, CYP4V2, HECTD1, PDLIM1, OMA1, YAE1, NFIX, MIDN, WDCP,
PTGR1, RPL3L, GINS2, HSPE1-MOB4, SPIDR, SCOC, KRT8, VPS50, APTX, JUNB, SRBD1, HES6, HELQ, GOLM2, GLYCTK, SYMPK, EXOSC3, RNF43, BCOR, RINT1, PLEKHG2, IMPDH2, FDFT1, STYX, MAPK6,
FANCC, RBM23, AFMID, GSE1, ZNF433, C12orf57, NAGPA, INKA2, ANKRD17, XPO5, TTLL12, MADD, ZNF286A, TMEM214, NUFIP1, EP400P1, CDK6, RHBDF2, FN1, PLEKHA7, DLX4, MCM4, COPB1, AP2M1, NIPSNAP2,
DGKD, FAM168B, CCDC66, GSDMA, MAP3K8, CDR2, RNF103, AFG1L, AURKAIP1, PDXK, SGMS1, BMP2K, MTRFR, PSPC1, CLUL1, RANBP2, DCAF16, SLIRP-OT1, EBNA1BP2, RBBP6, LY6G5C, PTP4A2, CNOT9, PHAF1, PUS7L,
PARPBP, MAPDA, SDHAF3, ANKRD13A, COMTD1, MAFG, SCO2, FXN, C11orf98, SETD6, GAD1, KHNYN, PSMA5, APOC2, XXYLT1, GANAB, MRPS15, PLD1, RALGAPA1, AFP, ATF7IP2, ZFP30, BCL2L11, UBE2T, PSCA,
GAS2, MRTFA, NOL12, PKP4, SPHK1, NDUFAB1, GNAS, FBXO36, COA1, METTL8, TMEM230, PTGES3, PKIG, GLUL, DDX21, S1PR2, PIGM, LONP2, SLC34A3, PRR5, TSFM, ABCC3, CCNT2, CASP6, MERTK,
FTSJ3, MRPS27, H2BC5, MRPL21, ASNS, ZNF821, GAN, FRY, TAF4, JMJD6, RBMX, ABHD17B, KDM3A, MRPL37, MTMR14, NMT2, SDC4, INO80C, SLC30A5, MCRIP1, PLEKHG6, ZZEF1, SBNO2, ZBTB43, USP46,
H3-3A, LAMTOR5, TM9SF4, EDC4, PHF14, TBC1D20, RAB17, NAIF1, COL1A1, NDUFC2, HADHA, KIAA1586, MAP3K2, ALG1, ATG4C, BCAS2, PRPF6, SLC13A3, GREB1, POLR1H, RWDD2A, WIZ, CHEK2, NCOA3, ZNF253,
LSM14A, DSC2, TGFBI, DAB1, LMO7, FAM117A, FAAP100, PSME2, SAP30BP, HRCT1, TOMM22, LIPT1, ALAD, IGF2BP3, GTF2A2, COG1, ABCF2, TOP6BL, MED15, MARK4, PPP1R3C, GOLPH3L, MTERF2, IFT88, SYT7,
TAF1, TBC1D23, GHITM, BUB1B, FOXA3, GABRE, APOA1, VASN, USP42, CAMLG, ILRUN, ACKR2, TRIM15, MINDY3, FAM43A, SLC34A1, ZNF444, ACTB, MRPS6, ZNF200, CLDN16, PSMC5, MPST, AKAP3, ATXN7L3B,
ADHFE1, MGA, LRRC8D, SLC61A1, EIF2B3, CCDC86, HEXA, BCAR3, SEC13, CTSD, INTS14, POLR1A, SCARB1, MTHFD2L, ZNHIT2, KICS2, HNRNPA0, EXOSC8, SCYL2, TAFA2, PNRC1, SLC1A5, EEFSEC, CHIC2, P3H4,
EDRF1, DNAJC19, DPH5, FERMT2, HSD17B2, GRIN3B, ZNF564, DBF4, CARD19, FITM2, PQBP1, PIP4K2C, ZFYVE9, ANKRD2, ZNF620, ZNF345, RPS18, ZNF585B, AIMP2, PROC, USP54, SDAD1, IMMP2L, TBX2, OSTM1,
RRM1, FTL, MAP4K5, PRKAB2, VHL, ERV3-1, IDH3B, PDP2, SLC5A3, AHSG, NUDT7, PPIL3, MDM4, ABCF1, CSRNP2, ZNF384, NADK, ZNF660, RPRD1B, DENND10, TRIB1, ACTR3, NPM1, CDK5RAP1, SMIM20,
FOXA1, BLOC1S5, NOL7, IKZF4, YTHDC2, BAHCC1, ZNF668, SLC22A4, PDCD6, RAMAC, EVPL, METTL2B, EIF2B5, TOGARAM1, KRTAP5-5, PTPN4, PPP2R5A, OAZ1, PSMD9, RNF111, TLCD1, CFAP418, GPHN, KCTD9, L3MBTL4,
CDIN1, POLR3C, SNRPD3, FNDC3B, PACSIN2, FGD6, VOPP1, F10, CDK13, RPL21, COMMD2, LYNX1, SPTBN1, NEU1, COMMD7, DERA, ARHGAP29, RDH10, POLH, HMGN2, SRSF2, PACSIN3, QRICH1, SLC39A11, AP1AR,
AP5M1, DNAAF11, USP39, REL, G6PD, ANKRD1, PGM3, NCOA7, QTGAL, ARL2-SNX15, BMI1, TICRR, POLR2C, TPM1, ASB1, CBX5, ACOT7, FAM219B, GRK2, PIERCE2, TMEM106A, DUS1L, TAS1R1, TM4SF5, IDH1,
APEX1, ZNF563, PRKRA, HEMK2, NAA80, PANK1, ZNF213, IPO7, PIGG, CYP3A43, ZBTB3, FAXDC2, RHBDF1, UCK1, HSPD1, JMJD4, PCBP1, P2RY6, NAB2, PAXBP1, RND1, ADH5, RBM26, ID3, ARHGAP32,
SEC61A1, DPF2, USP27X, DALRD3, PRRG2, PPP6C, ETFB, CLYBL, ANO6, HMGN4, VIL1, FERRY3, ITPRIPL1, TCAF1, ANKRD39, ZNF235, UQCRH, YKT6, NKD1, PLEKHO2, VTA1, MFAP3, SLC25A29, CPEB4, PKM,
BLOC1S3, FBXO33, DDX18, HNF1A, BRAP, ZNF827, POLR2L, S100PBP, SPRED2, CYGB, TEX10, RAB13, STIM2, CDK11B, WDR24, MRPL57, ADM, TUT1, TENT2, ZNF669, CDKN2C, MAP3K12, MITD1, TDRD3, KCNB1,
NOL4L, PPCS, SLC71A1, BABAM2, C15orf40, APOB, IL34, MON2, ROPN1L, DDX50, MEX3C, PCNX3, CHD8, GIT2, BNIP1, TSR3, OTUD3, MISP3, GDF15, HACL2, WDR11, AGO2, RETSAT, THAP4, RPN1,
VEGFA, TERF1, RMDN2, TRIM50, DLC1, SLC25A13, PUS3, CRNKL1, PIPOX, MED24, LASP1, SCN4B, KIAA2013, IGFLR1, ARHGEF12, TTK, PCGF5, DFFB, GSPT1, TTLL4, CLTC, FKSG59, BEND3, EEF1AKMT1, ZNF3,
PLSCR4, RPAIN, SPRY4, DYNC2LI1, MAEA, UBP1, MTLN, MOAP1, INTS12, MRPL24, EIF3G, GNL1, SP3, UGDH, PYROXD2, SRCIN1, CLU, ARLN, CARINH, ADRM1, ACSF2, STARD10, COASY, MRPL53, PARP16,
KMT2C, PLSCR1, YPEL3, TTC8, DPM3, TWF1, WWP2, ZNF461, SKA3, DPH7, SAFB, NUTM1, TTC6, TP53BP2, NFE2L1, KTI12, NUP210, DHX8, RHOG, ZBTB14, CREB3L3, SLC35A1, ATAD3B, TMBIM1, C1orf159,
ESYT1, SPR, KNL1, ESRP2, C4orf33, ZC3H13, DCAF13, UAP1, SSC4D, TPP2, ZNF517, ARPC3, KRABD2, COQ4, EFNA4, EPRS1, LAMP1, WDR77, RAVER1, AGMAT, SLC38A11, HNRNPLL, DCBLD2, BIRC2, NUS1,
ALDH3A2, TOB2, SETDB1, DDX3X, ZFP36, ICE1, CCDC24, TM2D1, SLC35A3, METTL3, LIMA1, TTC21B, CHCHD2, BMS1, FOXN3, POLDIP3, RASD1, MAF1, IRF2BP1, CNBD2, USP38, SNRPB2, EID2B, TBC1D13, SPINT2,
GZF1, CFLAR, ZNF282, SRARP, GATB, EML2, R3HDM4, CFAP61, ZNF771, NOXA1, MRTO4, GTF2H4, ARL6IP1, CNN3, FBXL5, USP21, SLC25A51, COPS3, EEF1AKMT4-ECE2, IL1RN, RPL24, UGGT1, CISD3, H2AC11, COPZ1,
EMC7, PSMD1, BST2, PSMC6, LIME1, HDAC5, ZNF195, PGAP2, SCML1, DEMA1, POLR3A, ASGR2, TMEM120A, EIF6, CFAP96, FASTKD2, AUP1, STAT3, MRM2, GSS, HAAO, CST3, MCM5, JOSD1, COMMD1,
LRRC37A3, CLSTN1, ATF2, CPE, LUC7L2, NFKBIA, LCMT2, LUC7L, RAD9B, RAB10, TSC1, PYURF, RTRAF, ABHD12, PDSS2, MTRF1, RPS27, LYSET, ZNF441, KLB, PEX3, ATP5MJ, ZNF781, KIFBP, ITGAL,
C19orf25, RAB1B, SMG7, PTCD3, NDUFB10, EEF2KMT, HIRA, SLC12A2, TRIP12, YES1, USP30, ATP6V1B2, SPHK2, KATNA1, NDUFAF5, MDH1, ZNF703, DDX27, ATL1, P4HB, HAPSTR1, PPP2R3C, SLC25A3, EIF4G2, FASTKD5,
COX7A2L, BBS1, C18orf21, MRPL17, SLC23A1, ACAD10, ELOB, DGAT1, L3MBTL2, PLAGL2, MIB2, LSM11, NOC3L, ASB7, GFM2, CLN5, ACTR3B, F3, CYP20A1, TBC1D8, CETN3, LRR1, TAOK2, SAFB2, SNX12,
TATDN1, SPPL2A, ADPRHL1, EIF4G3, ZNF649, CD276, DENND5A, PABPC1, GUSB, SRP9, FAM20C, LGR5, IGDCC3, MTIF3, THBS1, SDC1, AGBL5, C12orf76, MRPL30, SEH1L, RCC1, LPCAT3, SLC48A1, UNC13D, C2orf92,
DPY30, MASP2, PRPSAP1, ZCCHC4, APOL1, CAPZA2, RHOT2, POR, NELFA, HID1, ZNF79, SCAND3, ZNF500, VPS45, ZBTB35, C19orf12, C3, STAT5B, ZDHHC24, INHBE, NCAPD3, FCF1, DHRS4L2, C8A, USP15,
STPG1, HSPB6, SNF8, KIFC3, HSP90AA1, APOC4, TRMT44, TXN, TSGA10, SEMA4C, WDR62, RPL28, RPLP1, USP37, AKIRIN2, CFAP54, SNAP47, LRWD1, DYNC2I1, RTKN2, FDX2, CHP1, DTWD2, TMEM256, GTPBP3,
CCPG1, MED7, ALOXE3, TRAK2, ZNF268, CHUK, CCDC59, PSTK, MAPK8IP3, KLRG1, MRPS18A, EXD2, HYAL1, HEATR5A, MAIP1, PARD6B, IRF9, LIN37, GSDMD, NAP1L1, APOF, BHLHE40, ALG5, ZNF404, LOC102723971,
ERN1, PFKM, ALDH7A1, MRPS25, UQCRC2, VPS13B, DONSON, BRD2, RND2, PRRC2B, ITGB3BP, ARHGEF7, ASGR1, OAZ2, MIA3, MANEA, ZNF527, UGT2A3, PHC3, GOLGA7, RFC1, MFSD12, DLGAP5, UBE3B, PSMD11,
SETD5, AKAP13, POLR3E, EME2, CKAP5, CNPPD1, VAMP8, POP7, RSBN1, SUMF2, SGO1, MPHOSPH10, SNX4, PHF12, H2AC21, SLF1, RPL7A, TGIF2, CAPN10, COQ8A, NEMP1, ANKRD23, TSHZ1, CDKL3, TPM4,
SQSTM1, KIAA0753, WDPCP, FKBP2, FANCD2, CUTA, ZBTB45, RNASEK, RPS8, KCTD20, TMEM69, SLC33A1, TRIQK, APOA5, CLASRP, SNRNP27, CDC25C, SORT1, ZNF143, SORBS2, KLHL8, FBXO11, SNU13, ITGA3, ALG11,
SLC25A25, RNF115, C1orf167, LSG1, DCAF17, NR2F1, TRAPPC11, PLG, ERVK3-1, NCOA2, VARS2, AGGF1, GPBP1L1, PHGDH, DNAI4, SACK1D, BBC3, TARS3, IGDCC4, WBP4, CD300LG, DFFA, RMDN3, KAT2A, RIDA,
MKS1, CCL20, CZIB, DCUN1D4, CWC27, PIKFYVE, CSNK1G3, ITIH2, BMPR2, MDP1, ZNF680, RUSF1, H2BC14, ACTG1, PPM1G, NSUN4, GPATCH8, SH2B1, SETX, CDKN1A, NSA2, HAL, KBTBD3, AP1M1, B9D1,
CFDP1, SREK1IP1, ELOVL6, MFHAS1, C5AR1, EFCAB13, MTF2, TBCCD1, MRPS17, ISCA2, ZNF169, SLC25A10, WNK4, RPL31, RSL1D1, MRGBP, FN3KRP, SMG8, RBM33, XPC, ZNF580, JAK3, PACRG, HOOK2, YAP1,
TMEM256-PLSCR3, FA2H, SLC39A13, CACTIN, SIL1, CD2BP2, SLC25A40, OSMR, CYP2E1, PUS10, VSIG10, FKBP7, ATP5PO, ANKRD40, GALK2, RPP14, SIPA1L1, ADD3, TCEA2, CCDC97, GOSR2, FIRRM, ATG14, SMARCD3, LINS1,
FUT5, ISG15, SELENOP, ARL4D, CCDC88A, WFDC3, NUDT1, CDCP2, C9orf85, SSR1, FAM133B, SLC45A4, TMEM131, C18orf32, BLOC1S5-TXNDC5, PDXDC1, CRYGS, VPS33A, ZNF597, GCLC, TMEM138, PWP1, ZNF609, NFKBIL1, MAP3K11,
DBR1, MTMR9, KHK, TMEM14A, HADH, TRIO, NDUFAF1, TRPV2, PLEKHH1, H2BC17, CCT3, CCDC85C, FIBP, ELP2, NEK2, RNF227, PFDN5, WDR54, MKRN2, FTCD, AGK, RPA2, EXOC3L1, CMIP, TMEM234,
TMEM250, EXO5, PIERCE1, URB1, PIGH, IQGAP2, BBOX1, KDM7A, HBS1L, LATS2, MDM2, RAP2C, SLC9B2, SEPTIN2, ERP29, FIZ1, USF1, TUBGCP3, VPS52, UBE2Z, TRIB3, RPRD1A, PANK2, MAB21L3, SH3TC2,
THOC5, BBLN, CLASP2, LGR4, NOL9, FBXO30, SOX13, LIG4, CWF19L2, EZR, ZBTB37, ADAM9, DNAJC2, BATF2, PRTG, COPS2, ASCC1, FBXO15, PCNT, MDC1, GTF3C3, ATOX1, CLASP1, DTWD1, STOX1,
ISL2, TBL2, ZNF721, SDE2, SCAF11, SULT1A1, PDCD7, AGPAT3, IER3, TSEN34, ICE2, LSM5, TNFAIP8, H6PD, METAP1D, ANXA7, LRIG3, MGRN1, PBRM1, TRUB1, PIK3C3, TIMP2, NEDD9, NDUFS2, QKI,
SIRT7, RPS2, GNG4, TAF3, CSRNP1, ATAD2, TMEM33, RNF8, DDAH2, ATXN2L, CHD6, C2, ELMOD2, TUBGCP4, FBXO43, COIL, MESD, RPS25, GNA13, FBXO31, SERPINB6, RAB5IF, SH3YL1, RPP21, LETM1,
PSPH, VPS26B, ATP11B, GGCT, RTKN, MIEN1, IGF2BP2, GOLGA3, TNFRSF10D, DCAF11, ATP13A4, PDZD9, HEMK1, CALR, EEF1AKMT4, TPRKB, ARID3B, LIN54, INO80B-WBP1, CCNC, REXO4, R3HCC1, SH3GL1, DDX31, FBXO6,
BLTP3A, NOP9, ZMYND12, VARS1, SLC17A9, SCAMP3, S100A4, ITGB1BP1, UBR1, TREX1, CNPY4, NUF2, DHRS2, FADS2, ADAM17, AQR, SETD1B, MED21, TTC39A, MRPL33, ACTR5, MFSD11, C2orf72, A2M, TNRC6C,
SRP14, ARMC8, CREB3L4, NRL, MRPS12, EPB41L2, PEX6, UGGT2, ASF1A, IFTAP, TBCB, ACADVL, TARS2, RPS9, MRPS18B, MORF4L1, HERC3, UHRF2, SCLT1, MTHFS, NDUFS7, SULT1A2, ZNF266, ACBD5, MOB3A,
RPL7, TIMP3, C21orf58, LRIF1, CREM, KRR1, LRRC49, SPCS1, COQ5, TMEM169, CIMAP1B, ERCC1, ARHGDIA, PTEN, RPS6, PPP1R3E, BLVRA, TBC1D12, ZSCAN16, ARID1A, KCTD15, CALM1, RPP40, TATDN3, ARL6,
KMT2D, CC2D2B, RPH3AL, NPC2, TTC33, CHD1L, PGAP4, MRPL9, ATP2A2, CLHC1, ADAT2, ZBTB38, TNFRSF14, PPM1D, CHMP3, OST4, SNX5, PRORP, CFB, PGM2, KLHL32, RPL22, POLM, BABAM1, TACC3,
PRKAA2, TOM1L2, ZNF222, ZNF117, SF3A3, USP40, ZNF608, HSP90B1, NSRP1, TNRC18, SPRY1, M6PR, MDH1B, PLEKHM3, TMEM222, HS3ST5, TAF15, YY1, GNL3, PTBP1, MIA2, BAIAP2, INHA, HDHD3, UBE3D,
MPLKIP, ZNF197, PRR3, ACSL3, ZNF391, ACY1, HDAC8, NRP1, REG4, CASTOR3P, NUP88, KMT5B, CRBN, ANAPC16, ALG10, SINHCAF, ZNFX1, DDX11, ZNF23, ALDOA, SYDE2, MRPL51, APOA2, SEPTIN9, RFX1,
WNK1, ZSCAN21, C8orf76, ALKBH4, SMAD7, STRN4, CAPRIN1, NCK1, SPAST, EPB41L5, EFNA1, SMIM14, SLC39A4, ENPP1, LIN7C, MAT1A, GPR155, TUBA1C, DTD2, TONSL, RAD51AP1, CCND3, KCTD10, XTBD1, ATP6V1G2,
MNT, POC5, CLDN7, TIMM21, DNM1L, POP1, RPF2, USB1, DNAJA3, TRIP10, TUBGCP6, TXNDC17, ASCC2, MFN2, HMGCR, DZANK1, GOSR1, SCD, ZNF136, CCDC134, CWC25, EEPD1, RPL10, SLC25A12, CRLS1,
KBTBD4, VPS37A, KCTD14, SFN, EXT1, CCS, UQCC1, STARD13, ABHD14B, THAP10, TIMM29, POLR1G, RGPD8, ZKSCAN8, TUBG1, IFT22, RRBP1, RTTN, DUSP3, WDR59, USPL1, PPP1R13L, LRP6, TMEM272, MPHOSPH6,
SNX30, VPS29, CUEDC1, RHEX, TGS1, ATF6, GNAL, E2F6, YIPF2, NDUFA10, GTF2I, EIF4ENIF1, SLC25A6, PLXNB1, GSTA4, RPS3, MMP15, ALG8, TSPAN10, DDIT4, IGSF23, PGS1, HINT2, TLCD4, RMDN1,
SMIM26, RARA, EMC4, TMEM161B, VRK2, CYP51A1, FAM228B, TAF12, GFUS, NR0B2, ASPSCR1, RBBP9, ONECUT2, METTL5, BZW1, TLCD4-RWDD3, PIGW, FANCM, TYW5, PDE12, C1RL, RBFOX2, NEU4, RPS16, IFRD2,
KLHDC2, TLCD3A, GRHL1, NET1, BTBD1, STX16-NPEPL1, HYAL3, CDKAL1, CLK1, PXT1, DHODH, ARSB, MCOLN1, PER2, RHOB, SLC19A2, LSM14B, MATN3, ST6GALNAC2, INTS6, KIAA1217, RGS5, DR1, DYNLRB1, SLC16A3,
MIXL1, MSI2, PELI1, TMEM116, WDR81, H2AZ1, JPT2, ZFP36L1, TTC32, ENDOG, MORF4L2, DEPDC1B, PPM1J, MTERF3, SERTAD2, POLR3GL, TFAP4, PTPN2, SCAF8, NDUFA12, GFER, ORAI3, EIF2AK4, MYO19, GNE,
EIF4A2, KIF21A, HLCS, ZSCAN20, EXOC7, DHX15, TRIP11, INTS1, PRDX4, SLC25A5, C8B, SNIP1, UQCR10, SASH1, DRAP1, RBBP4, FAT1, AGBL2, ATP5MF-PTCD1, SEC23B, AFF1, LBX2, BCAR1, ZNF846, CBFB,
ARHGAP21, PSMA4, PUS1, ZNF219, PCK1, GSTO1, DCUN1D3, CSNK2B, PRMT2IP, NSL1, VPS37D, ARL2BP, MCM8, SSRP1, NDUFA13, CDK11A, TDRD7, SFI1, PRKDC, CES1, STK36, NAT10, SDC2, ANXA4, FAM131A,
MIGA1, SIRAL1, GLT8D1, STAU1, RNASE11, TUFT1, SERPINA5, ZNF227, FAM168A, H2BC4, ZBED11, NUP37, WDR33, ADNP, HOOK1, ZBTB12, AAMP, SAYSD1, DUSP11, NME2, NLE1, MRPL39, SUPT7L, NUBPL, BTG3,
SLC12A9, FBXW2, CP, CDK12, CHN2, MANEAL, DNMT1, CCDC106, SAT1, PRPF40A, TUFM, SEM1, SEC14L1, HSPA6, GTF3C5, IGF2BP1, GPR162, THUMPD3, POLR2I, GTF2B, FOXP4, PCYT1A, NIF3L1, RALA, NDUFA9,
DHX33, NDUFC2-KCTD14, RECQL5, NCAPH, UNC45A, RPL26, PTDSS1, EXOC5, FBXO9, STAT1, GNG5, WDR19, CLCN6, IL40, MEF2A, NECAP2, MAZ, FBXL20, SEC22B, TRAPPC4, RER1, CDH24, TMEM72, ZSCAN5A, STXBP1,
PLK3, NSD2, KATNB1, H2AC4, MON1A, SLC25A28, ALKBH7, KIF18B, KCNJ11, SLC2A8, FGFR3, LRRC57, SF3A1, NUP35, PSTPIP1, SOCS1, PRR5-ARHGAP8, KCMF1, RBM6, NINL, SGF29, PSME1, ALG3, METTL15, MXI1,
HNRNPF, TIMM23B, SOS1, C2orf42, YARS1, ASB3, CD68, NIBAN2, MRPL48, RIC8A, RIC8B, DDX25, LDLR, TRIM46, SEL1L, ZNF790, PNN, TRIM65, MVB12A, RPAP1, SOX6, GYS1, SET, QSOX1, SUGCT,
MRPS2, HMGA2, CHCHD1, PHAX, DNAJB11, PJVK, BPIFB1, AFG3L2, MGME1, FNTA, ISCA1, IPO4, OLA1, TRAPPC5, SLC7A6, VPS25, AK4, CAMKK2, SHARPIN, BAZ1B, PIK3CD, SPRYD4, POLR3F, STARD7, TYK2,
FABP1, SNRPA, RHOF, GUCD1, ERLEC1, UFC1, TSSK6, ADORA2A, NKAIN4, SETD9, FZD5, SRGAP3, CAMKK1, ZNF808, ADAT1, USP34, JAK2, HSPA1L, UBASH3B, ACHE, SH3BP1, FNIP1, VCF2, MRPS18C, RCL1,
REPS1, TENT4A, CLP1, MRPL10, CTSB, ZC3HC1, ZNF709, AKIRIN1, FAM53C, FBXO21, NXN, ZSCAN31, RAB37, TGIF2-RAB5IF, TMCC1, BORCS8, RBM14, MDK, MED23, URGCP, IDUA, TRIAP1, PLS1, MOB4, PPP3R1,
PPIB, CWF19L1, CAP2, ZSCAN30, STK11, RIOK2, RB1CC1, CARS1, MED22, MRPL18, ACSM1, MRPS31, ZIM2, RNPS1, CCDC157, ACTR1B, PMPCB, NARS1, ZFAND5, NUP107, C11orf52, RRAGA, PIAS4, GAS2L3, BTAF1,
DHX37, HNRNPA1, PPEF1, MYDGF, ADCY9, GNB2, NCKIPSD, TACO1, TARS1, CCNI, U2SURP, KAT7, SYNCRIP, MIPEP, CACYBP, RPS7, MSL2, FXYD3, MRPL44, CD248, RAB28, GFI1B, MAP2K1, FKBP3, FGFR1,
PROSER3, TOMM40L, FAF1, ZKSCAN2, NCAPG, NEK8, RPL22L1, SDHAF1, SLC39A1, IST1, CCT4, ARK2N, RRM2, RPL37A, MANBAL, C19orf53, FMO5, RBKS, MT1F, CCDC87, TTC4, EEF1A1, PDF, DGCR8, RDH14,
TGFBR3, MOV10L1, SLCO4C1, ZBED4, ETFRF1, POGLUT1, ZNF92, C17orf58, MBD6, RPL6, H2BC21, ARF4, GLCE, GPR107, IGHMBP2, NUDC, HDLBP, CLOCK, SLTM, DNAI7, C22orf46P, DDB1, UBOX5, NR3C2, DNPEP,
AREL1, FASN, COPS7B, RNF185, ZNF7, TRNP1, MTHFR, ESYT3, TMEM259, ZNF843, SLC44A1, MAGEF1, TRIM47, NAE1, DHX9, C15orf61, PRELID2, CCNL1, TGOLN2, ADAP2, CDC42SE1, NXF1, HTRA2, REXO5, STMN3,
NR2C2, NLRP1, TNPO1, UXT, GPSM2, GNPTG, USP4, HADHB, FKTN, EP300, ENPP3, KNTC1, TNRC6A, RNF13, MEMO1, RRP12, SSB, ZNF512, H2AC20, DDX55, ARHGEF1, CCDC88B, VWA7, ALKBH3, ACOT1,
ITGAV, TSN, DPP8, HMGB1, ABCC10, CCDC138, TMEM121, FBRS, BRMS1, ARCN1, P3H1, GGA1, MYSM1, PCLAF, TRMT6, HES1, PIK3R3, RPS29, RNF31, CFL1, MIS18A, ELF1, C1orf50, TAF10, DPY19L4,
PTS, NDUFAF3, TRPC4AP, RCAN1, KTN1, CXXC5, RFFL, RBM17, ZNF17, NCBP1, CAP1, EXOSC10, CASC3, ZNF646, PSORS1C1, SNRPE, SOCS7, HNMT, NUDT2, PPP6R1, DHPS, PABPN1, NAGA, ZNF148, C1D,
TRAPPC6B, DCK, GNAI2, BPTF, TNIP1, PSMB6, FAM114A2, COL16A1, PCBP4, EAPP, SUGP1, AHNAK, TUSC2, TMEM14B, PTCD1, SLC44A2, RETREG2, ACIN1, HILPDA, DOCK6, SEMA4B, TFRC, SUPT4H1, CARD8, TRUB2,
HPS3, JMJD1C, ANXA2, PMS2, SLC3A2, TMCC2, ARFGAP1, KIAA1191, JUND, RNF19B, FAM227A, SIK2, SH2D4A, CSKMT, DLST, DISC1, RPL10A, WASF2, FAM222B, CCNT1, CLCN3, MRPL16, ID1, NGLY1, ATF4,
PLGRKT, ACAA1, ZC3H4, EPHX1, WDFY1, TM4SF1, NOP56, GALNS, LYZ, IFT56, ST20, ZSCAN12, TRMO, POLR3B, SNX10, GGCX, NSFL1C, ZNF207, WRNIP1, TKFC, NELFCD, ST3GAL4, MEF2B, ZNF589, PPP4C,
DPM1, KDM5B, SLC30A6, RPP25L, BCLAF1, HYCC2, TMC6, ANKRD34A, SFR1, PREPL, SPG7, TMEM242, FOXN2, TCAIM, HMMR, USP36, SLC25A15, CYBA, CITED2, TXNRD1, KIZ, NF2, SKP1, FMNL2, PIGX,
NLGN2, C7orf25, STK10, EIF3L, ZC3H7A, HGFAC, PBX3, SLC24A1, ZNF383, ZCWPW1, BRWD3, AMDHD2, UBA1, SHQ1, CLDN14, BSCL2, SNX15, SMUG1, TRAPPC6A, TBX3, H4C1, SFPQ, SHBG, HIPK3, TRADD,
PA2G4, APMAP, TJAP1, GTF2H3, RBM4, ZNF451, SHMT1, DMKN, CDHR5, CORO7, RAB11A, LYRM1, ZFP90, ILF2, IFRD1, PSME3, TMEM165, SMLR1, PALMD, PCK2, HIVEP2, FGL1, ZC3H10, YWHAZ, RPL39,
BRI3, TINF2, TINAGL1, RFPL2, LMO4, TXN2, USHBP1, MRPL1, IER5L, IRX3, RAB11FIP5, NHEJ1, ING1, TRAF4, LRRC59, SNX17, BECN1, GIN1, HSP90AB1, PTAR1, MRPL3, SMC4, EIF2B1, PIGL, OBSL1,
GGNBP2, LIMS1, NR1H3, CLDN12, TMEM129, CEP20, NEDD4L, BAZ2A, PFDN4, SLC46A1, GSTK1, PDE6D, FUS, NPLOC4, IFFO2, TSPAN4, EPS15, TSLIG1, HAUS2, HIF1AN, DEF6, GRB7, NPC1L1, IREB2, TSACC,
SCRN1, SMARCD2, POLR2A, ACSL6, FBXL8, RFXANK, GAPDH, HSPE1, ITCH, MBNL1, RITA1, RPL7L1, ZNF436, CKS2, LMTK1, JSRP1, NRF1, SERPINB9, ODF2, TRIM25, IGFL4, EIF4EBP2, CARS2, FRA10AC1, AKAP10,
ITGB1, EEF2, ECE2, GRPEL1, EIF2D, HSPA2, CCDC57, NUP98, AAR2, ZNF14, TOMM5, SUCLA2, CALM2, ADPRS, SPIRE2, TSLIG3B, RPS27A, SEPTIN8, NDUFB9, ZNF414, PPP2R1B, PDZD7, ZNF76, ANGPTL8, ZMAT2,
RPS12, MIF4GD, SCRIB, RRP15, GFM1, TACC2, C11orf68, LONRF1, INAVA, EXOC6B, PDS5B, ETS2, NOP10, TBL1X, TFEB, TTI2, PFN2, XRCC2, FANCA, PLXNB2, FAABTP, GPANK1, GEMIN8, NOXO1, PEX12,
PRLR, KRABD5, GPR35, ARL2, KLC1, MCRIP2, SHPRH, ATP5PB, TEF, BPHL
